Disease: visceral heterotaxy 13
Species: Homo sapiens
Database: Alliance of Genome Resources disease annotations
Description: A visceral heterotaxy that is characterized by heterotaxy and congenital heart disease and that has material basis in homozygous mutation in the DAND5 gene on chromosome 19p13.
Identifier: DOID:0051027
Synonyms: HTX13; Visceral Heterotaxy 13, Autosomal
Parent terms: is a autosomal recessive disease; is a Visceroatrial Heterotaxy, Autosomal Recessive
Evidence codes: IAGP association of genotype and phenotype

Associated genes (1):
- DAND5 (DAN domain BMP antagonist family member 5): implicated, IAGP
